Benign prostatic hypertrophy
Homo sapiens, DisGeNET, curated associations

UMLS: C0005001
Class: Pathologic Function

Associated genes (4):
- KLK3 (kallikrein related peptidase 3): score 0.30; CTD; 1 papers
- FGF7 (fibroblast growth factor 7): score 0.30; CTD; 1 papers
- PRL (prolactin): score 0.30; CTD; 1 papers
- SRD5A2 (steroid 5 alpha-reductase 2): score 0.30; CTD; 1 papers
